# hypophosphatemia

Organism: Homo sapiens
Source: DISEASES (Jensen lab), knowledge channel; confidence from 1 to 5

A phosphorus metabolism disease that is characterized by hypophosphatemia and the symptoms of osteomalacia including bone pain, skeletal deformities and osteoarthritis.

Genes annotated directly: confidence 5, MedlinePlus (6):
DMP1 FGF23 CLCN5 ENPP1 SLC34A3 PHEX

Identifier: DOID:0050336
Synonyms: hypophosphatemias
Parent terms: is a phosphorus metabolism disease
